Compound: OXIDOPAMINE
Species: Homo sapiens
Database: Probes & Drugs

Targets (19):
- MEN1 (menin 1): biochemical pActivity 4.5
- FBXO3 (F-box protein 3): biochemical pActivity 5.22
- HSD17B10 (hydroxysteroid 17-beta dehydrogenase 10): biochemical pActivity 4.8
- SLC6A3 (solute carrier family 6 member 3): biochemical pActivity 7.92
- KMT2A (lysine methyltransferase 2A): biochemical pActivity 4.5
- TDP1 (tyrosyl-DNA phosphodiesterase 1): biochemical pActivity 6.55
- BLM (BLM RecQ like helicase): biochemical pActivity 4.85
- FFP: biochemical pActivity 4.7
- MAPT (microtubule associated protein tau): biochemical pActivity 5.0
- RECQL (RecQ like helicase): biochemical pActivity 5.25
- KDM4E (lysine demethylase 4E): biochemical pActivity 5.2
- APEX1 (apurinic/apyrimidinic endodeoxyribonuclease 1): biochemical pActivity 6.25
- THRB (thyroid hormone receptor beta): biochemical pActivity 4.4
- MAPK1 (mitogen-activated protein kinase 1): biochemical pActivity 4.4
- RAD52 (RAD52 DNA repair protein): biochemical pActivity 5.74
- ALOX15 (arachidonate 15-lipoxygenase): biochemical pActivity 5.5
- GAPDH (glyceraldehyde-3-phosphate dehydrogenase): biochemical pActivity 5.1
- SLC6A2 (solute carrier family 6 member 2): biochemical pActivity 7.29
- AGO2 (argonaute RISC catalytic component 2): biochemical pActivity 5.79
